Organism: Homo sapiens
Source: ChEA3, ARCHS4 co-expression library
Content: the 300 genes whose expression follows the factor's most closely across public RNA-seq samples

Co-expressed genes (300):
TERF1, CRIPTO, HELLS, L1TD1, NR6A1, ZFP42, NANOG, BNIP3P17, USP44, SINHCAF, MSH2, AASS, SALL4, IDH1, CXADR, MORF4L1, CCDC138, POLR3G, ELOVL6, SRP9, VN2R1P, OR7E103P, H2AZ1, EIF4E, PHC1,
MMS22L, ABHD12B, SNRPN, NAE1, ZNF826P, ZNF286A, SRSF3, CRIPTO3, SLC7A3, HMGB1, BEND3, SKIL, ENAH, ANKRD18CP, ZIC2, ZNF738, LDHB, DPPA4, TRIM59, NASP, MAD2L1, MRPL42, AK4, LSM12, BARD1,
OR5H4P, CHEK1, ATP11C, SDF4, MINK1, CBX5, MTF2, MAPK1IP1L, BCAT1, DCP2, ZNF253, HAUS1, DNMT3A, CPSF3, HDAC2, RBBP4, WDHD1, BAG4, NUCB1, TRIM71, ZNF43, RAB5C, VSIG10, NLGN4X, PAICS,
CNMD, PPP1R9B, SSB, SUMO1, DNA2, TLE5, SKA3, NUP35, ZNF850, TAOK2, SZRD1, RAN, NPM1, VRTN, CHMP4B, C13orf42, CENPB, PSMB5, ZNF121, GRINA, APELA, PAFAH1B2, GNB2, RAB35, SLC16A1,
WNK3, MOGS, TMEM259, XRCC5, SMC3, APH1A, CSE1L, SRSF6, RAD51AP1, SALL2, ZNF90, UPF1, N4BP2, MGAT4B, VRK1, PTBP2, U2AF2, PRKCSH, AKT1, GINS2, ATXN7L3, PSMA3, NFE2L1, SET, CAPNS1,
AEBP2, UBE2V2, DLGAP5, ANP32E, DNAJC5, FBRS, ESCO2, PRDM14, CHPF2, SRSF10, DNM2, ZNF814, CENPK, INPPL1, ILF2, VASH2, TLK1, FANCL, TBC1D9B, GANAB, SBF1, NAA15, LAMP1, DCAF13, SEMA6A,
ANXA11, TET1, TLN1, ZNF195, ZNF732, ARHGDIA, FKBP3, ORC3, RANBP17, ISY1-RAB43, NUP107, PSMA2, HHLA1, PRDX3, SUMO2, CIC, NUDT15, PRPF40A, HMGB3, PRKACA, GINS1, KPNA2, DNMT3B, DDIAS, OGFR,
PPP6R1, CENPU, SGO1, PARPBP, GNB1, JADE1, RAB1B, SUV39H2, ZNF695, P4HB, CENPE, HAT1, EHBP1L1, ZNF649, CD24, GTF2E1, RPS6KA4, ACADVL, SUGT1, SKA1, BRCA2, KIF15, ANAPC2, CA14, MPRIP,
LRP10, BTF3L4, UGP2, GMNN, SUPT6H, CSRP2, LIN28B, ATAD5, GJC1, SH3BP5L, MYH9, PDHB, RO60, DVL1, PSAT1, TSPAN6, FDFT1, ZNF33BP1, BAG6, SEC61A1, ZNF486, RBPMS2, BLTP2, FAM120A, BUB1B,
PSIP1, GLB1L3, ZNF626, MAP7D1, INTS1, TTK, ZBTB7B, ZWILCH, SNRNP70, IGDCC4, ZNF124, PLXNB2, PLEKHM2, PCNX3, RAD54B, EEF1E1, NELFB, NOP9, PRPF19, G2E3, ADH5, ACVR2B, ZGRF1, KDM5C, PPP1R12C,
IRAK1, LASP1, ZIK1, PKN1, MFAP2, CHD3, FLII, PPAT, SLC38A10, TMEM41B, TBL1XR1, MSH6, CDC42BPB, MTA2, DEPDC1B, SCAF1, DNAJB2, CLCN7, ACAT2, KIF1C, GULP1, HACD3, TMEM33, ATP1A1, RPL39L,
CLUH, RPP30, YKT6, KLHL7, OIP5, GNAI2, ERF, ANKRD52, HNRNPL, FAM117B, MRPL39, PIEZO1, ZNF22, UBE2N, HNRNPUL1, WDTC1, INF2, MTPAP, SGO2, ARID2, TRIM8, ADAM15, EXOSC8, NIBAN2, BLM

Transcription factor: ZNF93 (zinc finger protein 93)
